Set: PMC5356579 F2
Species: Homo sapiens
Database: Enrichr library PFOCR Pathways 2023
Study: PMC5356579
Set type: genes read from a pathway figure of a published paper
Resource: https://pfocr.wikipathways.org/

Genes (34):
ACVR2A, APC, ARID1A, ATM, AXIN2, BRAF, CTNNB1, DKK1, DKK2, DKK3, DKK4, ERBB2, ERBB3, FBXW7, FZD10, IGF1R, IGF2, IRS2, KRAS, LRP5, MYC, NRAS, PIK3CA, PIK3R1, PTEN,
SMAD2, SMAD3, SMAD4, SOX9, TCF7, TCF7L2, TGFBR1, TGFBR2, TP53
